Organism: Homo sapiens
Source: Harmonizome dataset DisGeNET Gene-Disease Associations
Set type: disease
Association: gene-disease associations curated from genetic association studies
Measurement: genetic association by data aggregation from genome-wide association and other genetic association studies

Genes (16):
- ACTB (actin beta)
- ALX4 (ALX homeobox 4)
- ARHGAP31 (Rho GTPase activating protein 31)
- CDC42 (cell division cycle 42)
- DLL4 (delta like canonical Notch ligand 4)
- DOCK6 (dedicator of cytokinesis 6)
- EGF (epidermal growth factor)
- EOGT (EGF domain specific O-linked N-acetylglucosamine transferase)
- HES1 (hes family bHLH transcription factor 1)
- NOTCH1 (notch receptor 1)
- RAC1 (Rac family small GTPase 1)
- RBPJ (recombination signal binding protein for immunoglobulin kappa J region)
- SMAD3 (SMAD family member 3)
- TGFBR1 (transforming growth factor beta receptor 1)
- TGFBR2 (transforming growth factor beta receptor 2)
- VEGFA (vascular endothelial growth factor A)

Gene set: Adams-Oliver Syndrome 1
Link: https://www.disgenet.org/browser/0/1/0/C4551482
